Factor: GLIS2 (GLIS family zinc finger 2) (part 1 of 3)
Species: Homo sapiens
Database: GTRD 20.06
Method: at least one ChIP-seq meta-cluster of the factor in the promoter, -1000 to +100 bp from the transcription start site

Bound genes (6530):
A1BG-AS1, AADAT, AAK1, AAMDC, AANAT, ABAT, ABCA15P, ABCA7, ABCB9, ABCD1, ABCD4, ABCF1, ABCF3, ABCG1, ABCG4, ABHD11, ABHD12, ABHD14B, ABHD17A, ABHD17B, ABHD17C, ABHD3, ABI3BP, ABL2, ABLIM3,
ABR, ABT1, ABTB1, ABTB2, ABTB3, AC001226.1, AC002310.2, AC002456.1, AC002470.1, AC003102.1, AC004233.1, AC004771.4, AC004803.1, AC004854.2, AC004908.2, AC005280.1, AC005332.1, AC005332.4, AC005597.1, AC005606.2, AC005785.1, AC005786.2, AC006026.3, AC006058.3, AC006116.9,
AC006504.7, AC006511.4, AC007029.1, AC007637.1, AC007686.3, AC007881.3, AC008115.1, AC008115.3, AC008403.3, AC008608.2, AC008622.2, AC008641.1, AC008734.2, AC008735.2, AC008764.6, AC008897.2, AC009097.4, AC009118.2, AC009126.1, AC009133.2, AC009309.1, AC009403.2, AC009511.2, AC009570.1, AC009720.1,
AC010198.1, AC010205.1, AC010223.1, AC010735.2, AC010761.6, AC010997.5, AC011445.2, AC011498.1, AC011500.3, AC012150.1, AC012313.7, AC012313.9, AC012485.1, AC012615.1, AC013394.1, AC013565.3, AC015795.1, AC015802.4, AC015813.4, AC016027.1, AC016257.1, AC016773.1, AC016831.1, AC017083.1, AC018680.1,
AC019131.1, AC020659.2, AC020765.2, AC020910.5, AC021188.1, AC021242.3, AC022007.1, AC022113.1, AC022146.2, AC022154.1, AC022182.1, AC022613.2, AC022784.3, AC023389.1, AC023794.6, AC025287.2, AC026191.1, AC026202.2, AC026458.2, AC027031.2, AC027449.1, AC034102.3, AC034102.6, AC064807.3, AC067750.1,
AC067751.1, AC068234.3, AC068389.2, AC068473.5, AC068724.1, AC069148.1, AC073050.1, AC073389.1, AC073508.3, AC073842.2, AC073957.1, AC078802.1, AC078846.1, AC078929.1, AC079305.3, AC079313.2, AC079610.1, AC079790.1, AC083843.2, AC083880.1, AC084125.1, AC084809.1, AC087289.2, AC087521.3, AC087623.2,
AC090115.1, AC090844.2, AC092117.1, AC092675.2, AC092807.3, AC093620.1, AC097372.1, AC097532.2, AC098850.2, AC098934.4, AC099343.2, AC099811.5, AC100791.2, AC100793.2, AC100810.3, AC103724.3, AC104506.1, AC106028.2, AC106739.1, AC106795.3, AC106820.4, AC107373.2, AC108134.2, AC108142.1, AC110285.5,
AC114271.1, AC114489.1, AC116021.1, AC116025.2, AC116036.2, AC118755.2, AC120024.1, AC125494.1, AC128687.2, AC132872.1, AC134043.2, AC134349.1, AC135048.3, AC135050.5, AC137590.2, AC138466.1, AC138466.3, AC139149.1, AC139530.1, AC147067.1, AC231533.1, AC242426.2, AC242426.3, AC243547.2, AC243585.2,
AC244453.2, AC245014.1, AC245014.3, AC253536.6, AC254633.1, ACAA2, ACACA, ACAD10, ACAD9, ACADL, ACAP3, ACBD3, ACBD5, ACBD7, ACCS, ACD, ACE, ACER2, ACHE, ACIN1, ACO2, ACOT13, ACOX3, ACSL1, ACSL3,
ACSS2, ACSS3, ACTA2, ACTB, ACTG1, ACTMAP, ACTN1, ACTN1-DT, ACTN2, ACTR10, ACTR2, ACTR6, ACVR1, ACVR1B, ACY1, ACYP1, ACYP2, AD000671.3, ADAM10, ADAM23, ADAMTS1, ADAMTS10, ADAMTS18, ADAMTS19, ADAMTS3,
ADAMTS4, ADAMTSL4, ADARB1, ADCY9, ADD1, ADD3-AS1, ADGRA3, ADGRB3, ADGRE2, ADGRV1, ADH5, ADM, ADNP, ADNP2, ADORA2A, ADPRS, ADSS2, AF111167.1, AF131216.4, AF213884.3, AFF1, AFMID, AFTPH, AGA, AGAP2,
AGAP3, AGFG2, AGL, AGO1, AGO2, AGO4, AGPAT1, AGPAT3, AGPAT4, AGPAT5, AGTPBP1, AHCTF1, AHDC1, AHRR, AIFM1, AIG1, AIMP1, AIMP2, AJUBA, AK2, AK3, AK4, AK7, AKAP1, AKAP1-DT,
AKAP12, AKAP13, AKAP17A, AKAP19, AKAP8, AKAP9, AKIRIN2, AKT1, AKT1S1, AKT3, AKTIP, AL020996.1, AL020997.2, AL021878.2, AL022313.2, AL023806.1, AL031432.3, AL034548.1, AL035420.3, AL049648.1, AL049780.2, AL049874.3, AL080276.2, AL109614.1, AL109945.1,
AL109976.1, AL117335.1, AL121578.3, AL132857.1, AL133481.1, AL133551.1, AL136172.1, AL136301.1, AL136309.4, AL137060.3, AL137802.2, AL138762.1, AL138767.1, AL138895.1, AL139288.1, AL139424.1, AL158152.2, AL158211.3, AL160291.1, AL160411.1, AL161421.1, AL161785.3, AL162258.2, AL162311.3, AL162412.1,
AL353052.2, AL353771.1, AL353801.3, AL354892.1, AL356488.2, AL357127.1, AL358472.4, AL359182.1, AL359711.2, AL365295.1, AL390254.1, AL392046.1, AL449266.1, AL449423.1, AL450344.3, AL583722.2, AL590133.1, AL591845.1, AL596087.3, AL627171.1, AL645608.2, AL645608.5, AL645608.7, AL645939.4, AL645941.1,
AL663074.1, AL731577.2, ALAD, ALAS1, ALDH16A1, ALDH1A2, ALDH1A3, ALDH3A2, ALDH3B2, ALDH4A1, ALDOA, ALG1, ALG1L9P, ALG9, ALKAL1, ALKBH2, ALKBH3-AS1, ALKBH4, ALKBH5, ALKBH6, ALOX5, ALS2, ALYREF, AMER1, AMFR,
AMOTL2, AMPD2, AMPD3, AMPH, AMZ2, AMZ2P1, ANAPC11, ANAPC16, ANAPC5, ANG, ANGPTL2, ANKEF1, ANKFY1, ANKH, ANKIB1, ANKLE2, ANKRA2, ANKRD11, ANKRD12, ANKRD13D, ANKRD16, ANKRD18B, ANKRD24, ANKRD33B, ANKRD46,
ANKRD52, ANKRD65, ANKRD9, ANKS1A, ANKS1B, ANLN, ANO7, ANP32A, ANP32B, ANP32E, ANTKMT, ANTXR2, ANXA11, ANXA2, ANXA2R-AS1, ANXA4, ANXA5, ANXA6, AOPEP, AP000347.2, AP000769.2, AP000894.4, AP000911.1, AP000936.1, AP001005.3,
AP001107.3, AP001107.5, AP001160.2, AP001178.1, AP001437.1, AP001453.1, AP001972.4, AP002478.2, AP003174.1, AP003419.2, AP003680.1, AP004609.1, AP004609.3, AP005137.2, AP005329.3, AP1AR, AP1G2, AP1M1, AP1S2, AP2A1, AP2B1, AP2M1, AP2S1, AP3D1, AP3M1,
AP3M2, AP3S1, AP4B1, AP4E1, AP4S1, AP5S1, AP5Z1, APAF1, APBB1, APBB2, APBB3, APC, APEH, APH1A, APH1B, APLF, APLN, APLP2, APMAP, APOBEC3C, APOBEC3D, APOLD1, APOM, APPBP2, APTR,
ARAF, ARAP1, ARAP2, ARB2A, ARC, ARF1, ARF3, ARF4, ARF5, ARFGAP2, ARFGEF2, ARFGEF3, ARHGAP1, ARHGAP10, ARHGAP11B-DT, ARHGAP12, ARHGAP18, ARHGAP21, ARHGAP22, ARHGAP23, ARHGAP24, ARHGAP26, ARHGAP29-AS1, ARHGAP4, ARHGAP45,
ARHGEF10, ARHGEF11, ARHGEF12, ARHGEF19, ARHGEF2, ARHGEF2-AS2, ARHGEF28, ARHGEF3, ARHGEF37, ARHGEF6, ARHGEF7, ARHGEF7-AS2, ARHGEF9, ARID1A, ARID1B, ARID2, ARID4B, ARID5B, ARIH1, ARL1, ARL10, ARL14EPL, ARL15, ARL5B, ARL6,
ARL6IP1, ARL8A, ARMC2, ARMC6, ARMH1, ARMH4, ARNT2, ARNT2-DT, ARPC2, ARPC4, ARPC4-TTLL3, ARPC5, ARPC5L, ARPP19, ARRB2, ARRDC2, ARRDC3, ARRDC3-AS1, ARRDC4, ARSK, ART5, ARV1, ARVCF, ASAH1, ASAP1,
ASAP2, ASAP3, ASB1, ASB16-AS1, ASB7, ASCC1, ASF1A, ASGR1, ASH2L, ASIC1, ASPHD1, ASPSCR1, ASTN2, ASXL1, ATAD1, ATAD2, ATAD3B, ATAT1, ATE1, ATF4, ATF5, ATF7IP, ATF7IP2, ATG12, ATG16L2,
ATG3, ATG5, ATIC, ATL1, ATN1, ATOH1, ATP11A, ATP11B, ATP12A, ATP13A3, ATP1A1, ATP1A1-AS1, ATP1A3, ATP1B1, ATP1B3, ATP23, ATP2B1, ATP2B1-AS1, ATP2B2, ATP5F1A, ATP5F1D, ATP5ME, ATP5MJ, ATP5MK, ATP6AP1,
ATP6AP1-DT, ATP6AP2, ATP6V0A1, ATP6V0C, ATP6V0E2, ATP6V0E2-AS1, ATP6V1G2, ATP6V1G2-DDX39B, ATP7A, ATP8A1, ATP8B1, ATP8B2, ATP8B3, ATP8B4, ATP9B, ATPAF2, ATXN1, ATXN2, ATXN7, ATXN7L1, ATXN7L2, ATXN7L3B, AURKAIP1, AURKB, AVPR1B,
AVPR1B-DT, AXIN2, AZI2, B3GALT9, B3GAT1, B3GNT2, B3GNT3, B3GNT4, B4GALNT3, B4GALNT4, B4GALT2, B4GALT5, B4GALT6, B9D1, BAALC, BACC1, BACE1, BACE2, BACH2, BAG3, BAG4, BAG5, BAG6, BAHCC1, BAHD1,
BAIAP2, BAIAP2L1, BAMBI, BARHL1, BARHL2, BARX1, BARX1-DT, BARX2, BATF3, BAZ1A-AS1, BAZ2A, BAZ2B, BBC3, BBIP1, BBLN, BBS12, BBS4, BBS9, BBX, BCAM, BCAN-AS2, BCAP31, BCAR1, BCAS3, BCAT1,
BCKDK, BCL11A, BCL2, BCL2L1, BCL2L12, BCL2L2, BCL2L2-PABPN1, BCL3, BCL7A, BCL7B, BCL7C, BCL9, BCL9L, BCRP2, BDKRB2, BDNF, BDP1, BECN1, BEND3, BEND6, BEND7, BEST3, BEX3, BEX4, BFSP1,
BHLHA15, BHLHE40-AS1, BHLHE41, BICD2, BICRA-AS2, BIN1, BIRC2, BKGD, BLCAP, BLOC1S1, BLOC1S2, BLOC1S3, BLOC1S5, BLOC1S5-TXNDC5, BLTP1, BLTP2, BLTP3A, BLTP3B, BLTP3B-DT, BLVRA, BLVRB, BLZF1, BMI1, BMP1, BMP2K,
BMP3, BMP6, BMP7, BMP8B, BMPER, BNC2, BNIP3L, BOP1, BORA, BPTF, BRAP, BRCA2, BRCC3, BRD10, BRD2, BRD4, BRD9, BRF1, BRF2, BRI3, BRINP2, BRPF1, BRPF3, BRSK2, BRWD1,
BSCL2, BTBD10, BTBD6, BTF3L4, BTG2-DT, BTG4, BTN2A1, BTN2A3P, BTNL9, BUB3, BX284668.6, BYSL, C10orf143, C10orf53, C10orf67, C10orf67-AS1, C10orf95-AS1, C11orf58, C11orf68, C11orf71, C11orf91, C12orf75, C14orf132, C15orf61, C17orf114,
C17orf58, C19orf12, C19orf25, C19orf44, C19orf47, C1GALT1C1L, C1orf159, C1orf174, C1orf21-DT, C1orf50, C1orf53, C1orf56, C1QL1, C1QL3, C1QL4, C2, C2CD4A, C2CD4C, C2CD5, C2orf42, C2orf68, C2orf76, C4orf33, C4orf36, C5AR1,
C5orf63, C6orf136, C6orf141, C6orf58, C7orf25, C8orf58, C8orf88, C9, C9orf72, C9orf78, C9orf85, CA11, CA12, CA2, CA5B, CAAP1, CAB39L, CABCOCO1, CABIN1, CABLES1, CABLES2, CABP1, CABP1-DT, CABYR, CACHD1,
CACNA1A, CACNA1H, CACNA2D3, CACNB2, CACNB3, CACNB4, CACNG2, CACNG6, CACNG8, CACYBP, CAD, CADM4, CADPS2, CAGE1, CALCOCO1, CALCOCO2, CALM1, CALR, CALR3, CALU, CAMK2B, CAMK2D, CAMK2G, CAMK4, CAMKK1,
CAMLG, CAMSAP1, CAND1, CANX, CAP1P2, CAP2, CAPG, CAPN1, CAPN1-AS1, CAPN5, CAPNS1, CAPRIN2, CAPS2, CAPZA1, CAPZB, CARD10, CARF, CARHSP1, CARMIL1, CARMIL2, CARS2, CASC2, CASC3, CASKIN2, CASP2,
CASP7, CASP8AP2, CAST, CASTOR1, CASTOR2, CASTOR3P, CAT, CAV2, CAV2-DT, CBARP, CBFA2T2, CBL, CBLL1, CBLL1-AS1, CBLN1, CBR3-AS1, CBR4, CBX2, CBX3, CBX4, CBX5, CBX7, CBX8, CBY1, CC2D2B,
CCAR2, CCDC102A, CCDC106, CCDC107, CCDC112, CCDC117, CCDC12, CCDC125, CCDC127, CCDC134, CCDC136, CCDC137, CCDC14, CCDC146, CCDC15, CCDC159, CCDC169, CCDC169-SOHLH2, CCDC171, CCDC18, CCDC192, CCDC24, CCDC28A, CCDC28A-AS1, CCDC28B,
CCDC3, CCDC32, CCDC33, CCDC40, CCDC47, CCDC61, CCDC71L, CCDC85C, CCDC88A, CCDC88B, CCDC88C, CCDC9, CCDC97, CCHCR1, CCL2, CCNA1, CCNB1, CCND2, CCND2-AS1, CCND3, CCNDBP1, CCNE1, CCNE2, CCNF, CCNG1,
CCNG2, CCNH, CCNI, CCNK, CCNL1, CCNQ, CCNT2, CCNY, CCNYL1, CCPG1, CCSAP, CCSER1, CCT6A, CCT7, CCT8, CCZ1, CCZ1P1, CD164, CD63, CD82, CD9, CDAN1, CDC20B, CDC25C, CDC26,
CDC34, CDC40, CDC42, CDC42EP1, CDC42EP3, CDC42EP4, CDC42EP5, CDC42SE1, CDC50A, CDC6, CDCA2, CDH17, CDH2, CDH23, CDH24, CDHR1, CDHR3, CDIP1, CDK10, CDK13, CDK18, CDK3, CDK4, CDK5RAP3, CDK9,
CDKL2, CDKL5, CDKN1A, CDKN2A, CDKN2B-AS1, CDKN2C, CDNF, CDR2, CDR2-DT, CDV3, CDYL2, CEACAM7, CEBPA, CEBPA-DT, CEBPG, CELF2, CELF3, CELF4, CELF6, CELSR1, CELSR2, CEMIP2, CENPBD1P, CENPI, CENPK,
CENPM, CENPN, CENPO, CENPQ, CENPS, CENPS-CORT, CEP131, CEP152, CEP170, CEP170B, CEP19, CEP20, CEP250, CEP41, CEP57, CEP57L1, CEP70, CEP72, CEP76, CEP85L, CEP89, CEPT1, CERCAM, CEROX1, CERS2,
CERS5, CERS6, CFAP144, CFAP161, CFAP206, CFAP210, CFAP410, CFAP52, CFAP53, CFAP58, CFAP58-DT, CFAP73, CFAP74, CFAP97, CFL1, CFL1P1, CFL2, CFLAR, CGNL1, CGRRF1, CHAF1A, CHCHD10, CHCHD2, CHCHD2P1, CHD1L,
CHD2, CHD4, CHD6, CHD8, CHD9, CHDH, CHERP, CHFR, CHGA, CHGB, CHIC2, CHID1, CHILL1, CHKA, CHLSN, CHMP1B, CHMP2A, CHMP4A, CHN1, CHN2, CHP1, CHP2, CHPF, CHPF2, CHPT1,
CHRNA3, CHROMR, CHST1, CHST15, CHST3, CHST7, CHST8, CHTF18, CHTF8, CIB1, CIB2, CIBAR2, CIC, CIITA, CILP, CIMAP3, CIMIP6, CIP2A, CIRBP, CIRSR, CISD3, CIT, CIZ1, CKAP4, CKB,
CKMT2-AS1, CLASP2, CLCC1, CLCN5, CLCN6, CLDN23, CLDN6, CLDND1, CLEC2D, CLHC1, CLIC1, CLIC3, CLIC4, CLIP4, CLK2, CLK3, CLMN, CLN5, CLP1, CLPB, CLPTM1, CLSTN2, CLTA, CLU, CLVS2,
CMBL, CMC2, CMC4, CMTM4, CNBD2, CNDP2, CNGA1, CNIH3, CNN2, CNNM4, CNOT1, CNOT10, CNOT4, CNOT6, CNOT6L, CNOT8, CNPY4, CNR1, CNTD1, CNTN1, CNTNAP2, CNTNAP3, CNTROB, COA1, COA3,
COA4, COA8, COBLL1, COG2, COG4, COG8, COIL, COL13A1, COL18A1-AS2, COL24A1, COL25A1, COL25A1-DT, COL2A1, COL4A2-AS2, COL5A1, COL6A1, COLGALT1, COMMD1, COMMD10, COMMD3, COMMD3-BMI1, COMMD9, COP1, COPB2-DT, COPE,
COPS5, COPS7A, COPS7B, COQ10A, COQ10B, COQ5, COQ7, COQ7-DT, COQ8B, CORIN, CORO1A, CORO1B, CORO2B, COSMOC, COX10, COX10-DT, COX15, COX4I1, COX5B, COX6B1, COX6B2, COXFA4, CPAP, CPE, CPEB1,
CPEB2, CPEB2-DT, CPEB4, CPED1, CPLANE1, CPLANE2, CPLX1, CPLX2, CPNE2, CPNE3, CPPED1, CPSF1, CPSF3, CPSF4, CPSF6, CPSF7, CPTP, CR2, CRACD, CRACDL, CRAT, CRBN, CREB1, CREB3, CREB3L1,
CREB3L4, CREB5, CREBL2, CREBRF, CREG2, CREM, CRHR2, CRIP2, CRIPT, CRISPLD1, CRK, CRLF3, CROCCP3, CRTAP, CRTC3, CRY1, CRYL1, CRYM, CS, CSAD, CSK, CSNK1A1, CSNK1E, CSNK1G2, CSNK2A2,
CSPG5, CSTF3, CSTF3-DT, CT62, CT66, CT75, CTBP2, CTBS, CTCF, CTDP1, CTDP1-DT, CTDSP2, CTIF, CTNNA1, CTNNA1-AS1, CTNNAL1, CTNNB1, CTNND1, CTR9, CTSA, CTSC, CTSH, CTSO, CTTNBP2, CTU2,
CUEDC1, CUL4A, CUL5, CUTC, CUX1, CXADR, CXCL3, CXCR4, CXXC4, CXXC4-AS1, CYB561A3, CYB5A, CYB5D2, CYC1, CYLD, CYP1A1, CYP1B1, CYP24A1, CYP2R1, CYP2S1, CYP2U1, CYP51A1-AS1, CYREN, CYRIB, CYSRT1,
CYTH1, CZIB, CZIB-DT, D2HGDH, DAB1, DAB2, DAB2IP, DACH1, DACT1, DALRD3, DANT2, DAP, DAZAP1, DBF4, DBI, DBIL5P, DBN1, DBP, DBR1, DBT, DCAF1, DCAF11, DCAF13, DCAF15, DCAF6,
DCAF7, DCAKD, DCBLD1, DCDC2, DCK, DCLK3, DCLRE1A, DCLRE1B, DCLRE1C, DCPH1, DCTD, DCTN1, DCTN6-DT, DCUN1D1, DCUN1D3, DCUN1D4, DCXR, DCXR-DT, DDAH2, DDB2, DDIT4L, DDOST, DDR1, DDX17, DDX19A,
DDX19A-DT, DDX19B, DDX23, DDX24, DDX31, DDX3X, DDX49, DDX50, DDX51, DDX54, DDX55, DDX6, DEAF1, DECR2, DEDD, DEDD2, DEK, DELE1, DENND1B, DENND2A, DENND2B, DENND3, DENND3-AS1, DENND4B, DENND4C,
DENND5A, DENND5B, DENND5B-AS1, DEPDC4, DEPDC5, DERL1, DGAT1, DGAT2, DGAT2-DT, DGKA, DGKE, DGKK, DGKQ, DGKZ, DGLUCY, DHDDS, DHH-AS1, DHODH, DHPS, DHRS12, DHRS13, DHRS4L1, DHX34, DHX37, DHX58,
DIAPH1, DIAPH3, DICER1-AS1, DIMT1, DIP2A, DIP2C, DIPK1A, DIPK2A, DIRC3, DIXDC1, DLG1, DLG1-AS1, DLG4, DLGAP1-AS6, DLGAP4, DLGAP4-AS1, DLK2, DLL4, DLST, DLX4, DLX6, DMAC2L, DMKN, DMRT3, DMTF1-AS1,
DMXL2, DNA2, DNAAF10, DNAI3, DNAI7, DNAJA2, DNAJA2-DT, DNAJB1, DNAJB11, DNAJB12, DNAJB14, DNAJB4, DNAJB9, DNAJC11, DNAJC17, DNAJC18, DNAJC2, DNAJC28, DNAJC3-DT, DNAJC5, DNAJC6, DNAJC7, DNAJC9-AS1, DNASE1, DNER,
DNM1, DNM2, DNM3, DNMT1, DNMT3A, DNMT3B, DNPEP, DNPEP-AS1, DOCK1, DOCK11, DOCK4, DOCK7, DOCK7-DT, DOCK8, DOLK, DOLPP1, DORIP1, DPF1, DPF2, DPF3, DPH1, DPH7, DPP3, DPP7, DPP9,
DPY19L1, DPY19L2, DPY19L2P1, DPY19L2P2, DPYSL2, DPYSL3, DPYSL5, DRAM1, DRAM2, DRAP1, DRC3, DRC5, DRC8, DRC9, DRD2, DRD4, DRG1, DROSHA, DSE, DST, DSTN, DSTYK, DTNB, DTWD1, DTX3L,
DUBR, DUSP13B, DUSP14, DUSP15, DUSP16, DUSP22, DUSP26, DUSP28, DUSP3, DUSP4, DUSP5, DUSP6, DUT, DUT-AS1, DXO, DYNC1I1, DYNC1I2, DYNC1LI1, DYNC2I1, DYNLL1, DYNLL2-DT, DYNLRB1, DYNLT3, DYRK1A, DYRK3,
DYRK3-AS1, DYRK4, DZIP3, E2F5, E2F7, EAF1, EBAG9, EBF3, EBI3, ECD, ECE1, ECHDC1, ECI1, ECI2, ECI2-DT, ECPAS, EDEM1, EDIL3-DT, EEA1, EED, EEF1B2, EEF1D, EEF2K, EEF2KMT, EEFSEC,
EEIG1, EEPD1, EFCAB11, EFCAB14, EFCAB6, EFCAB6-DT, EFCAB7, EFEMP1, EFHD2, EFL1, EFNA2, EFNB3, EGFR, EGLN2, EGR2, EHBP1, EHD1, EHD4, EHHADH, EI24, EIF1, EIF1AX, EIF2AK4, EIF2B1, EIF2B4,
EIF2B5, EIF2D, EIF3J, EIF3J-DT, EIF4A1, EIF4A2, EIF4B, EIF4E1B, EIF4E2, EIF4E3, EIF4ENIF1, EIF4G1, EIF4G2, EIF4G3, EIF4H, EIF5A, ELANE, ELAPOR2, ELAVL2, ELF2, ELK1, ELL, ELL2, ELL3, ELMOD2,
ELN-AS1, ELOC, ELOVL1, ELOVL2-AS1, ELP6, EMC1, EMC3, EMC6, EMG1, EMG1-1, EMILIN2, EML2, EML3, EMX1, EN2, EN2-DT, ENAH, ENDOG, ENKUR, ENO1, ENOPH1, ENOX2, ENPP5, ENSG00000004866, ENSG00000105793,
ENSG00000111850, ENSG00000115239, ENSG00000120709, ENSG00000130703, ENSG00000133961, ENSG00000139323, ENSG00000140650, ENSG00000141979, ENSG00000142539, ENSG00000156273, ENSG00000158747, ENSG00000159216, ENSG00000159239, ENSG00000165121, ENSG00000169093, ENSG00000170919, ENSG00000174840, ENSG00000176124, ENSG00000176700, ENSG00000177822, ENSG00000180071, ENSG00000180385, ENSG00000181222, ENSG00000182621, ENSG00000188002,
ENSG00000188185, ENSG00000188223, ENSG00000188365, ENSG00000196096, ENSG00000196605, ENSG00000197182, ENSG00000198948, ENSG00000200084, ENSG00000203363, ENSG00000203441, ENSG00000203706, ENSG00000204060, ENSG00000204709, ENSG00000204860, ENSG00000205534, ENSG00000205622, ENSG00000205794, ENSG00000206417, ENSG00000212127, ENSG00000213160, ENSG00000213888, ENSG00000214347, ENSG00000214439, ENSG00000215067, ENSG00000215154,
ENSG00000215464, ENSG00000215790, ENSG00000218586, ENSG00000219993, ENSG00000223398, ENSG00000223495, ENSG00000223508, ENSG00000223635, ENSG00000223725, ENSG00000223799, ENSG00000223935, ENSG00000224032, ENSG00000224043, ENSG00000224086, ENSG00000224277, ENSG00000224418, ENSG00000224441, ENSG00000224535, ENSG00000224616, ENSG00000224647, ENSG00000224680, ENSG00000224786, ENSG00000224988, ENSG00000225138, ENSG00000225173,
ENSG00000225205, ENSG00000225422, ENSG00000225446, ENSG00000225511, ENSG00000225727, ENSG00000225760, ENSG00000225880, ENSG00000225969, ENSG00000226580, ENSG00000226747, ENSG00000226803, ENSG00000226853, ENSG00000226864, ENSG00000226964, ENSG00000227036, ENSG00000227110, ENSG00000227141, ENSG00000227175, ENSG00000227589, ENSG00000227790, ENSG00000227799, ENSG00000227946, ENSG00000228015, ENSG00000228175, ENSG00000228201,
ENSG00000228265, ENSG00000228288, ENSG00000228327, ENSG00000228393, ENSG00000228485, ENSG00000228616, ENSG00000228624, ENSG00000228791, ENSG00000228903, ENSG00000228917, ENSG00000229539, ENSG00000229582, ENSG00000229715, ENSG00000229782, ENSG00000229862, ENSG00000229931, ENSG00000230185, ENSG00000230415, ENSG00000230530, ENSG00000230555, ENSG00000230641, ENSG00000230695, ENSG00000230910, ENSG00000230955, ENSG00000230992,
ENSG00000231162, ENSG00000231170, ENSG00000231188, ENSG00000231294, ENSG00000231584, ENSG00000231856, ENSG00000231920, ENSG00000231991, ENSG00000232065, ENSG00000232104, ENSG00000232504, ENSG00000232874, ENSG00000232912, ENSG00000233058, ENSG00000233483, ENSG00000233547, ENSG00000233672, ENSG00000233723, ENSG00000233806, ENSG00000234076, ENSG00000234233, ENSG00000234336, ENSG00000234350, ENSG00000234494, ENSG00000234509,
ENSG00000234571, ENSG00000234685, ENSG00000234688, ENSG00000234695, ENSG00000234789, ENSG00000234928, ENSG00000235237, ENSG00000235408, ENSG00000235910, ENSG00000236021, ENSG00000236153, ENSG00000236200, ENSG00000236269, ENSG00000237004, ENSG00000237021, ENSG00000237380, ENSG00000237854, ENSG00000237980, ENSG00000238132, ENSG00000238290, ENSG00000239911, ENSG00000240050, ENSG00000240875, ENSG00000241990, ENSG00000242073,
ENSG00000242759, ENSG00000243479, ENSG00000243766, ENSG00000244036, ENSG00000244300, ENSG00000244513, ENSG00000244560, ENSG00000244573, ENSG00000244627, ENSG00000245281, ENSG00000245322, ENSG00000245552, ENSG00000245750, ENSG00000245958, ENSG00000246095, ENSG00000246323, ENSG00000246877, ENSG00000246982, ENSG00000247199, ENSG00000247324, ENSG00000247699, ENSG00000247735, ENSG00000248092, ENSG00000248101, ENSG00000248121,
ENSG00000248127, ENSG00000248278, ENSG00000248503, ENSG00000248925, ENSG00000249112, ENSG00000249240, ENSG00000249249, ENSG00000249572, ENSG00000249673, ENSG00000249740, ENSG00000249846, ENSG00000249898, ENSG00000250061, ENSG00000250299, ENSG00000250343, ENSG00000250432, ENSG00000250538, ENSG00000250654, ENSG00000251015, ENSG00000251161, ENSG00000251298, ENSG00000251445, ENSG00000251450, ENSG00000251508, ENSG00000251604,
ENSG00000251624, ENSG00000251670, ENSG00000252139, ENSG00000252850, ENSG00000253395, ENSG00000253549, ENSG00000253582, ENSG00000253669, ENSG00000253695, ENSG00000254483, ENSG00000254553, ENSG00000254670, ENSG00000254692, ENSG00000254779, ENSG00000254791, ENSG00000254929, ENSG00000255054, ENSG00000255104, ENSG00000255139, ENSG00000255236, ENSG00000255292, ENSG00000255330, ENSG00000255508, ENSG00000255517, ENSG00000255568,
ENSG00000255921, ENSG00000255966, ENSG00000256030, ENSG00000256073, ENSG00000256377, ENSG00000256500, ENSG00000256591, ENSG00000256594, ENSG00000256632, ENSG00000256825, ENSG00000256861, ENSG00000257129, ENSG00000257155, ENSG00000257252, ENSG00000257303, ENSG00000257327, ENSG00000257433, ENSG00000257489, ENSG00000257512, ENSG00000257520, ENSG00000257622, ENSG00000257800, ENSG00000257953, ENSG00000258072, ENSG00000258086,
ENSG00000258256, ENSG00000258311, ENSG00000258384, ENSG00000258457, ENSG00000258507, ENSG00000258569, ENSG00000258633, ENSG00000258691, ENSG00000258957, ENSG00000258999, ENSG00000259053, ENSG00000259066, ENSG00000259080, ENSG00000259115, ENSG00000259132, ENSG00000259171, ENSG00000259215, ENSG00000259319, ENSG00000259347, ENSG00000259349, ENSG00000259424, ENSG00000259522, ENSG00000259577, ENSG00000259685, ENSG00000259700
